Transcription factor: NR2E3 (nuclear receptor subfamily 2 group E member 3)
Species: Homo sapiens
Database: TransmiR v3, ChIP-seq

Level 1: binding at a predicted promoter (3):
- hsa-mir-12136
- hsa-mir-3193
- hsa-mir-5188

Level 2: binding at a promoter supported by high-throughput data (4):
hsa-mir-4485, hsa-mir-4512, hsa-mir-612, hsa-mir-937
